Organism: Homo sapiens
Source: ChEA3 tissue library, breast
Content: genes co-expressed with the factor in samples of this tissue

Co-expressed genes (300):
R3HDM2, SRRM2, CREBBP, NOL4L, RERE, ZNF384, PRDM2, MED12, SRCAP, GATAD2B, RP11-384K6.6, ATN1, RBM33, MEF2D, KMT2E, FOXJ2, CCNI, THEMIS2, PHF12, WASF2, CAMTA2, EP300, SYNGAP1, PBX2, MARF1,
KMT2D, MTRNR2L6, NFIC, ATF7, CRTC3, SRRM1, SCAF4, MBD6, SPEN, ZFP36L1, ZMIZ1, KANSL1, TNRC6C, KDM6B, TMEM198B, PHACTR4, GAB2, GPATCH8, RNF44, NPIPB5, ARID1A, BHLHE40, POGZ, C1RL, DVL3,
SETD5, NISCH, RREB1, WNK1, NFAT5, FMNL3, SAMD4B, NCOR2, SPI1, ETV6, LRRC37A2, TCF7L2, AGO4, MYO1F, VPS39, LENG8, NUP214, MLLT6, ZMIZ2, NCOA6, SH3BP2, PHF1, RP11-571F15.2, MGRN1, GABBR1,
MPEG1, NCOA1, SELENON, BICRAL, CTSS, TPCN1, BCL6, TREM1, BRD4, MTCL2, STAT2, TAPBP, SFSWAP, MAU2, NPIPB4, PRRC2C, RASSF2, AC006946.12, GFOD3P, RP11-206L10.2, MTRNR2L8, IRAK3, SZT2, ARHGEF25, SETD1B,
WDTC1, SRSF4, RP11-848G14.5, TTLL3, IRF2BP2, ADA2, NPIPA1, SUSD6, SMARCA2, ARHGEF6, SHFL, SYVN1, PRR12, ZNF521, NXF1, ATXN2, OTUD5, LILRB2, HIVEP1, DLGAP4, EZH1, KMT2A, LMO2, ANKHD1, YY1AP1,
ATXN7L1, OSCAR, BCL3, ARHGEF11, TLE3, MTMR3, RP11-792A8.3, ITGAX, DENND3, IL10RA, CSF3R, RBM5, LAPTM5, P2RY13, DENND4B, FCHSD2, BBS1, BICRA, MYO1G, CABIN1, TYROBP, AKAP17A, NFAM1, STAT6, ARID1B,
PILRA, ZEB2, NLRC5, AGAP6, ZNF609, SGSH, RNF24, MTND3P12, CYBB, HDAC4, RNF213, PLEKHG2, MMP25, MTCO3P23, MTRNR2L2, BCORL1, INTS3, MAST2, DNHD1, FCN1, NCKAP1L, LGALS9, CHD2, RP11-925D8.3, AC138969.4,
CTD-2207O23.3, RP11-1113L8.6, LRRK2, PARP6, UBN2, GGA1, APOL3, FRY, GAS7, RP11-274B21.3, AAK1, SLC15A3, PML, RP11-291L22.9, VAMP2, PLEKHA4, PER2, ADGRL1, AUTS2, USP21, MATCAP1, POM121C, KMT2B, IQSEC1, PHF8,
RP11-848G14.2, BCL2A1, SMARCD3, EP400, DOK3, NFIX, TMEM8B, APBB3, CEP295NL, NFATC4, ZNF592, ZNF827, ARHGAP17, ATXN2L, KIAA0319L, MTND5P32, MAN2A2, CLK2, C5AR1, SKI, RP11-272L13.4, FXYD6, ZNF862, STK36, TP53I11,
SLC12A7, CEACAM4, IL1R2, ECHDC2, AIF1, UVSSA, AKAP13, DDX17, PPP1R12B, HDAC6, MTMR10, MLXIP, PHKA2, PKD1P6, SLC35E2B, PLCB2, RP11-274B21.2, JMJD7-PLA2G4B, DGLUCY, PSMD8P1, TCF4, GRAMD1A, TMEM63A, SLED1, MT-ND4L,
ANKRD17, TNFRSF14, FGR, IFNAR2, IKBKB, FPR1, LILRB3, RPL18P10, LCP1, KIAA1217, AHSA2P, BRD1, PLEKHO2, LYZ, RP11-274B21.1, IFT172, POM121, MXD1, DENND5A, FBRS, TPP1, ITGB2, PCED1A, ARHGAP1, PRMT2IP,
RP11-949J7.8, SUGP2, CALCOCO1, FAM193B, VASH1, CACNA1C, SASH3, ACVR1B, PPP1R3E, MYADM, FAM157A, PELI1, RALGDS, HERC2P2, MTF1, H6PD, HDAC7, LYST, STAB1, YLPM1, AC005077.8, CLCN6, NLRP1, NPIPB3, FHIP2B

Transcription factor: PHF21A (PHD finger protein 21A)
